Skin
Homo sapiens, miEAA, miRWalk Organs mature

microRNAs (17):
hsa-miR-125b-5p, hsa-miR-155-5p, hsa-miR-193b-3p, hsa-miR-200a-3p, hsa-miR-203a-3p, hsa-miR-21-5p, hsa-miR-224-5p, hsa-miR-26a-5p, hsa-miR-27b-3p, hsa-miR-29a-3p, hsa-miR-29b-3p, hsa-miR-302b-3p, hsa-miR-31-5p, hsa-miR-335-5p, hsa-miR-424-5p, hsa-miR-433-3p, hsa-miR-532-5p
